Relations of Homo sapiens GARNL3 in curated interaction databases, through Pathway Commons

GARNL3 interacts with DDX39A (BioGRID) [PMID 32393512]; SLC16A1 (IntAct/BioGRID) [PMID 30021884]; UBC (BioGRID) [PMID 23314748]; VIRMA (BioGRID) [PMID 29507755].